Set: pseudopodium (GO:0031143)
Species: Caenorhabditis elegans
Database: WormEnrichr library GO Cellular Component AutoRIF
Set type: genes linked to the term through PubMed papers that mention both

Genes (43):
unc-40 age-1 uig-1 dyn-1 itr-1 sax-7 ced-1 unc-6 unc-33 rho-1 hip-1 gsp-3 clr-1 gsp-1 rin-1 unc-60 comp-1 chc-1 mig-10 epn-1 ehbp-1 rab-5 wdr-46 igdb-2 unc-34
gsp-4 unc-73 unc-5 ced-6 slt-1 scrm-1 sem-5 wsp-1 unc-44 ced-10 cdc-42 let-502 mig-2 ina-1 unc-115 toca-1 B0280.11 dma-1
